# autosomal recessive disease

Organism: Danio rerio
Source: Alliance of Genome Resources disease annotations
Further genes annotated only to more specific terms: 2899
Evidence codes: IEA electronic annotation; TAS traceable author statement

An autosomal genetic disease that is characterized by the presence of two mutated copies of the gene, both of which must be present in order for the disease or trait to develop.

Associated genes (5):
- slc26a1 (solute carrier family 26 member 1): implicated via orthology, IEA based on SLC26A1 (Hsa)
- ppp1r13l (protein phosphatase 1, regulatory subunit 13 like): implicated via orthology, IEA based on Ppp1r13l (Mmu)
- cyp11c1 (cytochrome P450, family 11, subfamily C, polypeptide 1): implicated via orthology, IEA based on CYP11B2 (Hsa)
- ncapg2 (non-SMC condensin II complex, subunit G2): implicated, TAS PMID:30609410
- paics (phosphoribosylaminoimidazole carboxylase, phosphoribosylaminoimidazole succinocarboxamide synthetase): implicated via orthology, IEA based on PAICS (Hsa)

Identifier: DOID:0050737
Parent terms: is a autosomal genetic disease
Child terms with annotated genes: bradyopsia (4); xeroderma pigmentosum (12); mulibrey nanism (1); Usher syndrome (20); mucosulfatidosis (1); Gitelman syndrome (5); Antley-Bixler syndrome with disordered steroidogenesis (2); Donohue syndrome (2); Alstrom syndrome (1); nonphotosensitive trichothiodystrophy 4 (1); adult spinal muscular atrophy (1); intermediate spinal muscular atrophy (1); Charcot-Marie-Tooth disease type 3 (6); congenital adrenal insufficiency (2); proteasome-associated autoinflammatory syndrome 1 (4); Ullrich congenital muscular dystrophy (5); Walker-Warburg syndrome (15); autosomal recessive nonsyndromic deafness (113); Seckel syndrome (15); Senior-Loken syndrome (8); cranioectodermal dysplasia (4); glycogen storage disease XV (2); congenital generalized lipodystrophy (10); muscular dystrophy-dystroglycanopathy type B1 (8); ABCD syndrome (2); triple-A syndrome (1); acheiropody (1); acrocapitofemoral dysplasia (2); oculocutaneous albinism (44); alopecia universalis (1); atransferrinemia (1); pseudo-TORCH syndrome 1 (2); Bjornstad syndrome (1); Athabaskan brainstem dysgenesis syndrome (1); Bowen-Conradi syndrome (1); 3-methylcrotonyl-CoA carboxylase deficiency (2); aceruloplasminemia (1); AGAT deficiency (1); cerebral folate receptor alpha deficiency (1); ARC syndrome (2); choreaacanthocytosis (2); rapadilino syndrome (1); hydrolethalus syndrome (2); fibular hypoplasia and complex brachydactyly (1); peroxisomal acyl-CoA oxidase deficiency (1); Ehlers-Danlos syndrome spondylodysplastic type 2 (1); Kahrizi syndrome (1); spondyloepimetaphyseal dysplasia, Pakistani type (2); temtamy preaxial brachydactyly syndrome (1); urofacial syndrome (2); Perrault syndrome (7); infantile cerebellar-retinal degeneration (1); Troyer syndrome (2); spastic ataxia 2 (1); spastic ataxia 3 (1); spastic ataxia 4 (1); spastic ataxia 5 (1); autosomal recessive hypophosphatemic rickets (1); autosomal recessive cerebellar ataxia (85); congenital dyserythropoietic anemia type IIIb (1)
